SU6656
Homo sapiens, Probes & Drugs

Targets (45):
- ALDH1A1 (aldehyde dehydrogenase 1 family member A1): biochemical pActivity 4.65
- ALK (ALK receptor tyrosine kinase): biochemical pActivity 5.41
- ALOX15 (arachidonate 15-lipoxygenase): biochemical pActivity 5.1
- AMPC: biochemical pActivity 5.0
- AURKB (aurora kinase B): inhibitor; biochemical pActivity 7.72
- AURKC (aurora kinase C): inhibitor; biochemical pActivity 7.77
- BLM (BLM RecQ like helicase): biochemical pActivity 6.05
- BRSK2 (BR serine/threonine kinase 2): inhibitor; biochemical pActivity 7.0
- CHRM1 (cholinergic receptor muscarinic 1): biochemical pActivity 5.1
- CYP1A2 (cytochrome P450 family 1 subfamily A member 2): biochemical pActivity 6.5
- CYP2C19 (cytochrome P450 family 2 subfamily C member 19): biochemical pActivity 5.1
- CYP2C9 (cytochrome P450 family 2 subfamily C member 9): biochemical pActivity 5.0
- CYP2D6 (cytochrome P450 family 2 subfamily D member 6 (gene/pseudogene)): biochemical pActivity 4.5
- CYP3A4 (cytochrome P450 family 3 subfamily A member 4): biochemical pActivity 5.3
- FLT3 (fms related receptor tyrosine kinase 3): biochemical pActivity 5.06
- FTL (ferritin light chain): biochemical pActivity 5.3
- FYN (FYN proto-oncogene, Src family tyrosine kinase): inhibitor; biochemical pActivity 6.77
- GMNN (geminin DNA replication inhibitor): biochemical pActivity 5.5
- HBB (hemoglobin subunit beta): biochemical pActivity 5.4
- HIF1A (hypoxia inducible factor 1 subunit alpha): biochemical pActivity 4.7
- KMT2A (lysine methyltransferase 2A): biochemical pActivity 4.85
- LCK (LCK proto-oncogene, Src family tyrosine kinase): inhibitor; biochemical pActivity 6.82
- LEF: biochemical pActivity 4.8
- LMNA (lamin A/C): biochemical pActivity 5.18
- LYN (LYN proto-oncogene, Src family tyrosine kinase): inhibitor; biochemical pActivity 6.89
- MAPK1 (mitogen-activated protein kinase 1): biochemical pActivity 4.9
- MAPT (microtubule associated protein tau): biochemical pActivity 5.55
- MEN1 (menin 1): biochemical pActivity 5.35
- MTOR (mechanistic target of rapamycin kinase): cellular pActivity 5.2
- NFKB1 (nuclear factor kappa B subunit 1): biochemical pActivity 5.8
- NPC1 (NPC intracellular cholesterol transporter 1): biochemical pActivity 5.54
- NPSR1 (neuropeptide S receptor 1): biochemical pActivity 6.8
- PMP22 (peripheral myelin protein 22): biochemical pActivity 4.77
- PRKAA1 (protein kinase AMP-activated catalytic subunit alpha 1): inhibitor
- PRKAB1 (protein kinase AMP-activated non-catalytic subunit beta 1): inhibitor
- PRKAG1 (protein kinase AMP-activated non-catalytic subunit gamma 1): inhibitor
- RAB9A (RAB9A, member RAS oncogene family): biochemical pActivity 5.48
- RECQL (RecQ like helicase): biochemical pActivity 4.45
- RET (ret proto-oncogene): cellular pActivity 6.11
- SMN1 (survival of motor neuron 1, telomeric): biochemical pActivity 4.95
- SRC (SRC proto-oncogene, non-receptor tyrosine kinase): inhibitor; biochemical pActivity 7.14
- STAT6 (signal transducer and activator of transcription 6): biochemical pActivity 5.6
- STK3 (serine/threonine kinase 3): biochemical pActivity 6.96
- TGR: biochemical pActivity 4.3
- YES1 (YES proto-oncogene 1, Src family tyrosine kinase): inhibitor; biochemical pActivity 7.7
